Organism: Mus musculus
Source: Gene Ontology annotations
Aspect: biological process
Evidence codes: IBA biological aspect of ancestor

Genes annotated directly (1):
- Dhodh (dihydroorotate dehydrogenase): involved in, IBA

Further genes annotated to more specific terms (22):
Ak9, Cad, Cda, Cmpk1, Ctps1, Ctps2, Dck, Nme1, Nme2, Nme3, Nme4, Nme5, Nme6, Nme7, Nme9, Uck1, Uck2, Uckl1, Umps, Upp1, Upp2, Uprt

GO term: pyrimidine ribonucleotide biosynthetic process
The chemical reactions and pathways resulting in the formation of a pyrimidine ribonucleotide, a compound consisting of nucleoside (a pyrimidine base linked to a ribose sugar) esterified with a phosphate group at either the 3' or 5'-hydroxyl group of the sugar.
Identifier: GO:0009220
Synonyms: pyrimidine ribonucleotide anabolism; pyrimidine ribonucleotide biosynthesis; pyrimidine ribonucleotide formation; pyrimidine ribonucleotide synthesis
Parent terms: is a pyrimidine nucleotide biosynthetic process; is a pyrimidine ribonucleotide metabolic process; is a ribonucleotide biosynthetic process
Child terms with annotated genes: UMP biosynthetic process (10); UDP biosynthetic process (5); UTP biosynthetic process (9); CTP biosynthetic process (16); CMP biosynthetic process (4); pyrimidine ribonucleotide salvage (7); CDP biosynthetic process (2)
